TAP2 binding
Gallus gallus, Gene Ontology annotations

Binding to the TAP2 subunit of TAP (transporter associated with antigen processing) protein.

Identifier: GO:0046979
Parent terms: is a TAP binding
Aspect: molecular function
Evidence codes: IEA electronic annotation

Genes annotated directly (1):
- TAP1 (transporter 1, ATP binding cassette subfamily B member, MHCB region): enables, IEA
